Disease: Myoclonic Seizures
Species: Homo sapiens
Database: DisGeNET, all sources
UMLS: C4317123
Class: Sign or Symptom

Score 0.3 or more (104):
- CDKL5 (cyclin dependent kinase like 5)
- FOXG1 (forkhead box G1)
- ABAT (4-aminobutyrate aminotransferase)
- ACAT1 (acetyl-CoA acetyltransferase 1)
- ACHE (acetylcholinesterase (Yt blood group))
- ADCYAP1 (adenylate cyclase activating polypeptide 1)
- ADORA2A (adenosine A2a receptor)
- ADRA1B (adrenoceptor alpha 1B)
- AGT (angiotensinogen)
- ALAD (aminolevulinate dehydratase)
- ALPL (alkaline phosphatase, biomineralization associated)
- APEX1 (apurinic/apyrimidinic endodeoxyribonuclease 1)
- APOE (apolipoprotein E)
- ATP7A (ATPase copper transporting alpha)
- BCHE (butyrylcholinesterase)
- BDNF (brain derived neurotrophic factor)
- CAT (catalase)
- CCK (cholecystokinin)
- CHAT (choline O-acetyltransferase)
- CHRM1 (cholinergic receptor muscarinic 1)
- CHRNA3 (cholinergic receptor nicotinic alpha 3 subunit)
- CHRNA4 (cholinergic receptor nicotinic alpha 4 subunit)
- CHRNA5 (cholinergic receptor nicotinic alpha 5 subunit)
- CHRNA7 (cholinergic receptor nicotinic alpha 7 subunit)
- CHRNB4 (cholinergic receptor nicotinic beta 4 subunit)
- CLU (clusterin)
- ABCC2 (ATP binding cassette subfamily C member 2)
- CNR1 (cannabinoid receptor 1)
- CRH (corticotropin releasing hormone)
- CYP11A1 (cytochrome P450 family 11 subfamily A member 1)
- DRD1 (dopamine receptor D1)
- DRD2 (dopamine receptor D2)
- DRD3 (dopamine receptor D3)
- FAAH (fatty acid amide hydrolase)
- FGF2 (fibroblast growth factor 2)
- FOS (Fos proto-oncogene, AP-1 transcription factor subunit)
- GABRA5 (gamma-aminobutyric acid type A receptor subunit alpha5)
- GAD2 (glutamate decarboxylase 2)
- GAMT (guanidinoacetate N-methyltransferase)
- GNB3 (G protein subunit beta 3)
- GRIA2 (glutamate ionotropic receptor AMPA type subunit 2)
- GRIK1 (glutamate ionotropic receptor kainate type subunit 1)
- HTR1A (5-hydroxytryptamine receptor 1A)
- HTR1B (5-hydroxytryptamine receptor 1B)
- IDH2 (isocitrate dehydrogenase (NADP(+)) 2)
- IFNB1 (interferon beta 1)
- IL1B (interleukin 1 beta)
- IL6 (interleukin 6)
- IMPA1 (inositol monophosphatase 1)
- INS (insulin)
- KCNA2 (potassium voltage-gated channel subfamily A member 2)
- KCNJ11 (potassium inwardly rectifying channel subfamily J member 11)
- KCNQ2 (potassium voltage-gated channel subfamily Q member 2)
- LEP (leptin)
- LETM1 (leucine zipper and EF-hand containing transmembrane protein 1)
- MECP2 (methyl-CpG binding protein 2)
- MT3 (metallothionein 3)
- NGF (nerve growth factor)
- NGFR (nerve growth factor receptor)
- NOS1 (nitric oxide synthase 1)
- NOS2 (nitric oxide synthase 2)
- NPY (neuropeptide Y)
- OPRK1 (opioid receptor kappa 1)
- OPRM1 (opioid receptor mu 1)
- OXT (oxytocin/neurophysin I prepropeptide)
- PAM (peptidylglycine alpha-amidating monooxygenase)
- PDYN (prodynorphin)
- POLG (DNA polymerase gamma, catalytic subunit)
- POMC (proopiomelanocortin)
- PRKCD (protein kinase C delta)
- PTGS2 (prostaglandin-endoperoxide synthase 2)
- PVALB (parvalbumin)
- REST (RE1 silencing transcription factor)
- SLC1A1 (solute carrier family 1 member 1)
- SLC2A1 (solute carrier family 2 member 1)
- SLC6A1 (solute carrier family 6 member 1)
- SLC6A2 (solute carrier family 6 member 2)
- SLC8A1 (solute carrier family 8 member A1)
- SLC8A3 (solute carrier family 8 member A3)
- SOD2 (superoxide dismutase 2)
- SST (somatostatin)
- SSTR2 (somatostatin receptor 2)
- SYN2 (synapsin II)
- TBCD (tubulin folding cofactor D)
- TCF4 (transcription factor 4)
- TRH (thyrotropin releasing hormone)
- TSC1 (TSC complex subunit 1)
- TSC2 (TSC complex subunit 2)
- SLC30A1 (solute carrier family 30 member 1)
- MPDZ (multiple PDZ domain crumbs cell polarity complex component)
- NRP2 (neuropilin 2)
- SIGMAR1 (sigma receptor chaperone 1)
- PNKP (polynucleotide kinase 3'-phosphatase)
- GHRL (ghrelin and obestatin prepropeptide)
- RBFOX1 (RNA binding fox-1 homolog 1)
- CNNM2 (cyclin and CBS domain divalent metal cation transport mediator 2)
- PLPPR1 (phospholipid phosphatase related 1)
- SLC17A7 (solute carrier family 17 member 7)
- SLC12A5 (solute carrier family 12 member 5)
- MIB1 (MIB E3 ubiquitin protein ligase 1)
- PIGM (phosphatidylinositol glycan anchor biosynthesis class M)
- PIGU (phosphatidylinositol glycan anchor biosynthesis class U)
- HCN1 (hyperpolarization activated cyclic nucleotide gated potassium channel 1)
- D2HGDH (D-2-hydroxyglutarate dehydrogenase)

Score 0.1 to 0.3 (1):
ABCB1

Score below 0.1, mostly text-mined (18):
CSTB, SCARB2, CHD2, EEF1A2, INPP4A, KIF5A, SLC1A6, SPTAN1, STXBP1, TCOF1, SYNGAP1, SETD1B, SLC25A22, ADGRV1, KCTD7, PIGW, PPR2, PPR1
